Organism: Homo sapiens
Source: Gene Ontology annotations
Aspect: biological process
Evidence codes: IDA direct assay; IEA electronic annotation; IGI genetic interaction; IMP mutant phenotype; ISS sequence or structural similarity

Genes annotated directly (8):
- APOE (apolipoprotein E): acts upstream of or within, IDA PMID:24328732
- CAMK1 (calcium/calmodulin dependent protein kinase I): involved in, IMP PMID:18184567
- CPEB3 (cytoplasmic polyadenylation element binding protein 3): involved in, ISS
- FMR1 (fragile X messenger ribonucleoprotein 1): involved in, ISS
- FOXO6 (forkhead box O6): involved in, ISS (occurs in hippocampal neuron); IEA
- NLGN1 (neuroligin 1): involved in, IGI with UniProtKB:Q99K10 (occurs in hippocampal pyramidal neuron) PMID:23143522; ISS
- PSEN1 (presenilin 1): involved in, IMP PMID:21951279
- SHANK3 (SH3 and multiple ankyrin repeat domains 3): involved in, ISS (occurs in hippocampal neuron) PMID:21795692

Genes annotated directly: involved in, ISS; IEA (5):
- C21orf91 (chromosome 21 open reading frame 91)
- DLG5 (discs large MAGUK scaffold protein 5)
- LLPH (LLP homolog, long-term synaptic facilitation factor)
- NEURL1 (neuralized E3 ubiquitin protein ligase 1)
- SHANK1 (SH3 and multiple ankyrin repeat domains 1)

Genes annotated directly: involved in, IEA (6):
CFL1, IL2, ITSN1, LPAR1, NLGN2, ZMYND8

Further genes annotated to more specific terms (18):
- CAMK2B (calcium/calmodulin dependent protein kinase II beta)
- PAFAH1B1 (platelet activating factor acetylhydrolase 1b regulatory subunit 1)
- BAIAP2 (BAR/IMD domain containing adaptor protein 2)
- RELN (reelin)
- GPRASP3 (G protein-coupled receptor associated sorting protein family member 3)
- DHX36 (DEAH-box helicase 36)
- EPHB2 (EPH receptor B2)
- STAU2 (staufen double-stranded RNA binding protein 2)
- DBN1 (drebrin 1)
- CAPRIN1 (cell cycle associated protein 1)
- EEF2K (eukaryotic elongation factor 2 kinase)
- IL1RAPL1 (interleukin 1 receptor accessory protein like 1)
- PTPRD (protein tyrosine phosphatase receptor type D)
- MAPRE3 (microtubule associated protein RP/EB family member 3)
- SLC30A1 (solute carrier family 30 member 1)
- LRP8 (LDL receptor related protein 8)
- CUX2 (cut like homeobox 2)
- CAPRIN2 (caprin family member 2)

GO term: positive regulation of dendritic spine development
Any process that increases the rate, frequency, or extent of dendritic spine development, the process whose specific outcome is the progression of the dendritic spine over time, from its formation to the mature structure.
Identifier: GO:0060999
Parent terms: is a positive regulation of developmental process; is a regulation of dendritic spine development
Regulates: positively regulates dendritic spine development
Child terms with annotated genes: positive regulation of dendritic spine morphogenesis (18)
